# cysteine-type endopeptidase activity involved in apoptotic process (GO:0097153)

Organism: Rattus norvegicus
Source: miEAA, GO Annotations indirect mature

microRNAs (1):
rno-miR-133a-3p
